Organism: Mus musculus
Source: MSigDB 2026.2.Mm, Mammalian Phenotype Ontology

Members (16):
Bmp2k, Pla2g2d, Myh1, Rin3, Myo1h, Sprr3, Mrgpre, Trpm7, Aqp11, Rxfp4, Slc4a11, Tpcn1, Fam217b, Ptms, Cnnm4, Grn

Gene set: MP_DECREASED_URINE_MAGNESIUM_LEVEL
lower than normal amount of magnesium in the urine
Exact source: MP:0011436
